# HP_DELAYED_ERUPTION_OF_PRIMARY_TEETH

Organism: Homo sapiens
Source: MSigDB 2026.2.Hs, Human Phenotype Ontology

Delayed eruption of primary teeth. Delayed tooth eruption affecting the primary dentition. [https://orcid.org/0000-0002-9338-3017]

Members (18):
IKBKG, FGFR2, CAMK2B, RAI1, CTSK, ERCC8, TM2D3, ERCC1, EDNRA, RUNX2, ANKH, ERCC4, CBFB, NDUFB11, MAU2, ERCC6, LEMD2, ITPR3

Exact source: HP:0000680
